Organism: Rattus norvegicus
Source: Gene Ontology annotations
Aspect: biological process
Evidence codes: IMP mutant phenotype; ISO sequence orthology

Genes annotated directly (2):
- Spata18 (spermatogenesis associated 18): involved in, ISO
- Tafazzin (tafazzin, phospholipid-lysophospholipid transacylase): involved in, IMP PMID:20348225

GO term: positive regulation of cardiolipin metabolic process
Any process that activates or increases the frequency, rate or extent of cardiolipin metabolic process.
Identifier: GO:1900210
Synonyms: activation of cardiolipin metabolism; positive regulation of cardiolipin metabolism; up regulation of cardiolipin metabolic process; up regulation of cardiolipin metabolism; up-regulation of cardiolipin metabolic process; up-regulation of cardiolipin metabolism
Parent terms: is a regulation of cardiolipin metabolic process; is a positive regulation of phospholipid metabolic process
Regulates: positively regulates cardiolipin metabolic process
